Relations of Homo sapiens CTIF in curated interaction databases, through Pathway Commons

CTIF interacts with ACLY (BioGRID) [PMID 33783327]; AGO1 (BioGRID) [PMID 29395067]; AGO2 (BioGRID) [PMID 29395067]; AGO3 (BioGRID) [PMID 29395067]; AHCYL1 (BioGRID) [PMID 29395067]; AHCYL2 (BioGRID) [PMID 29395067]; AKTIP (BioGRID) [PMID 29395067]; AP2A1 (BioGRID) [PMID 29395067]; AP2B1 (BioGRID) [PMID 29395067]; AP2M1 (BioGRID) [PMID 29395067]; ATPAF2 (IntAct/BioGRID) [PMID 32296183]; ATXN7L2 (BioGRID) [PMID 32296183]; BYSL (BioGRID) [PMID 29395067]; CC2D1A (BioGRID) [PMID 29395067]; CIT (BioGRID) [PMID 31586073]; CNOT1 (BioGRID) [PMID 29395067]; CSDE1 (BioGRID) [PMID 29395067]; DCTN1 (BioGRID) [PMID 33783327]; DDX19A (IntAct/BioGRID) [PMID 26186194, 28514442, 32296183, 33961781]; DDX19B (IntAct/BioGRID) [PMID 29395067, 32296183, 33961781]; DNAAF9 (BioGRID) [PMID 35831314]; EEF1A1 (BioGRID) [PMID 33783327]; EIF4ENIF1 (BioGRID) [PMID 29395067]; ELAVL1 (BioGRID) [PMID 19322201]; FAM193A (BioGRID) [PMID 29395067].
CTIF interacts with FBL (BioGRID) [PMID 34079125]; FHIP1A (BioGRID) [PMID 29395067]; FHIP1B (BioGRID) [PMID 29395067]; FHIP2A (BioGRID) [PMID 29395067]; FUBP3 (BioGRID) [PMID 29395067]; GLE1 (BioGRID) [PMID 29395067]; HEXIM2 (IntAct/BioGRID) [PMID 32296183]; HNRNPL (BioGRID) [PMID 28611215]; HOOK1 (BioGRID) [PMID 28718761, 29395067]; HOOK3 (IntAct/BioGRID) [PMID 29395067, 32296183]; IPO7 (BioGRID) [PMID 29395067]; KIF1B (BioGRID) [PMID 29395067]; LARP1B (BioGRID) [PMID 29395067]; MAP7 (BioGRID) [PMID 33783327]; MIF4GD (IntAct/BioGRID) [PMID 26186194, 28514442, 29395067, 32296183, 33961781]; MYO1C (BioGRID) [PMID 33783327]; NAP1L4 (BioGRID) [PMID 29395067]; NCBP1 (BioGRID) [PMID 35831314]; NCBP2 (BioGRID) [PMID 35831314]; NUP214 (BioGRID) [PMID 29395067]; NUP42 (BioGRID) [PMID 29395067]; NUP54 (BioGRID) [PMID 29395067]; NUP62 (BioGRID) [PMID 29395067]; NUP88 (BioGRID) [PMID 29395067]; PAIP1 (BioGRID) [PMID 29395067].
CTIF interacts with PRRC2A (BioGRID) [PMID 29395067]; RECK (BioGRID) [PMID 32296183]; SEC63 (BioGRID) [PMID 29395067]; SLBP (BioGRID) [PMID 27773672, 28118078]; SLFN11 (BioGRID) [PMID 33536335]; SMG1 (BioGRID) [PMID 29395067]; SMG7 (BioGRID) [PMID 29395067]; SMG8 (BioGRID) [PMID 29395067]; SND1 (BioGRID) [PMID 33783327]; SPG21 (IntAct/BioGRID) [PMID 32296183]; STX4 (BioGRID) [PMID 35831314]; TDRD3 (BioGRID) [PMID 29395067]; TNRC6B (BioGRID) [PMID 29395067]; TNRC6C (BioGRID) [PMID 29395067]; TOP3B (BioGRID) [PMID 29395067]; TRIM26 (BioGRID) [PMID 29395067]; TRIM28 (BioGRID) [PMID 33783327]; TRIM67 (BioGRID) [PMID 36215168]; TUBB (BioGRID) [PMID 33783327]; UBE2O (BioGRID) [PMID 29395067]; UPF1 (BioGRID) [PMID 29395067]; YTHDF2 (BioGRID) [PMID 29395067].
CTIF is in a complex with EIF3B (CORUM) [PMID 19648179]; EIF4A3 (CORUM) [PMID 19648179]; NCBP1 (CORUM) [PMID 19648179]; NCBP2 (CORUM) [PMID 19648179]; UPF3B (CORUM) [PMID 19648179].